Organism: Danio rerio
Source: FishEnrichr library Phenotype GeneRIF Predicted zscore
Set type: genes predicted for the term from their co-expression with genes already linked to it

Genes (105):
- acvr1l (activin A receptor, type 1 like)
- ajuba (ajuba LIM protein)
- akap12b (A-kinase anchoring protein 12b)
- alcamb (activated leukocyte cell adhesion molecule b)
- amotl2a (angiomotin like 2a)
- apela (apelin receptor early endogenous ligand)
- arf1 (ARF GTPase 1)
- aspm (assembly factor for spindle microtubules)
- bms1 (BMS1 ribosome biogenesis factor)
- ccnd1 (cyclin D1)
- cdc25b (cell division cycle 25B)
- cdc6 (cell division cycle 6 homolog (S. cerevisiae))
- cdh1 (cadherin 1, type 1, E-cadherin (epithelial))
- cdt1 (chromatin licensing and DNA replication factor 1)
- cers2b (ceramide synthase 2b)
- chd7 (chromodomain helicase DNA binding protein 7)
- cldne (claudin e)
- ctcf (CCCTC-binding factor (zinc finger protein))
- ctnna1 (catenin alpha 1)
- ctnnb2 (catenin, beta 2)
- cxadr (CXADR cell adhesion molecule)
- cyp26a1 (cytochrome P450 family 26 subfamily A member 1)
- ddx39ab (DExD-box helicase 39Ab)
- dkc1 (dyskerin pseudouridine synthase 1)
- dld (deltaD)
- dtl (denticleless E3 ubiquitin protein ligase adapter)
- dvl2 (dishevelled segment polarity protein 2)
- elavl1a (ELAV like RNA binding protein 1a)
- elovl7b (ELOVL fatty acid elongase 7b)
- ephb4b (eph receptor B4b)
- esco2 (establishment of sister chromatid cohesion N-acetyltransferase 2)
- etv4 (ETS variant transcription factor 4)
- ezh2 (enhancer of zeste 2 polycomb repressive complex 2 subunit)
- fbl (fibrillarin rRNA 2'-O-methyltransferase)
- fgf3 (fibroblast growth factor 3)
- fgfr1a (fibroblast growth factor receptor 1a)
- foxa3 (forkhead box A3)
- ftr82 (finTRIM family, member 82)
- fzd7a (frizzled class receptor 7a)
- fzd7b (frizzled class receptor 7b)
- gbx1 (gastrulation brain homeobox 1)
- gpc4 (glypican 4)
- grhl1 (grainyhead like transcription factor 1)
- grhl3 (grainyhead like transcription factor 3)
- gsc (goosecoid)
- gspt1l (G1 to S phase transition 1, like)
- has2 (hyaluronan synthase 2)
- hcfc1a (host cell factor C1a)
- hdac1 (histone deacetylase 1)
- her1 (hairy-related 1)
- id1 (inhibitor of DNA binding 1, HLH protein)
- igf2bp1 (insulin like growth factor 2 mRNA binding protein 1)
- ism1 (isthmin 1)
- klf17 (KLF transcription factor 17)
- krt8 (keratin 8)
- lama1 (laminin subunit alpha 1)
- lamb1a (laminin subunit beta 1a)
- lfng (LFNG O-fucosylpeptide 3-beta-N-acetylglucosaminyltransferase)
- lft1 (lefty1)
- metap2b (methionyl aminopeptidase 2b)
- mych (myelocytomatosis oncogene homolog)
- ncaph (non-SMC condensin I complex, subunit H)
- nucleolin (nucleolin multifunctional protein)
- pak4 (p21 protein (Cdc42/Rac)-activated kinase 4)
- panx1a (pannexin 1a)
- pard6gb (par-6 family cell polarity regulator gamma b)
- pnn (pinin, desmosome associated protein)
- pou5f3 (POU domain, class 5, transcription factor 3)
- prickle1b (prickle homolog 1b)
- pwp2h (PWP2 small subunit processome component)
- rac1a (Rac family small GTPase 1a)
- racgap1 (Rac GTPase activating protein 1)
- rad21a (RAD21 cohesin complex component a)
- rarab (retinoic acid receptor, alpha b)
- rbmx (RNA binding motif protein X-linked)
- ror2 (receptor tyrosine kinase-like orphan receptor 2)
- sae1 (SUMO1 activating enzyme subunit 1)
- sall4 (spalt-like transcription factor 4)
- sfrp1a (secreted frizzled-related protein 1a)
- slc43a1a (solute carrier family 43 member 1a)
- smad5 (SMAD family member 5)
- smarca4a (SWI/SNF related BAF chromatin remodeling complex subunit ATPase 4a)
- smarcc1a (SWI/SNF related BAF chromatin remodeling complex subunit C1a)
- smo (smoothened, frizzled class receptor)
- snai1a (snail family zinc finger 1a)
- snu13b (SNU13 homolog, small nuclear ribonucleoprotein b (U4/U6.U5))
- sox11b (SRY-box transcription factor 11b)
- ssrp1a (structure specific recognition protein 1a)
- st14a (ST14 transmembrane serine protease matriptase a)
- stm (starmaker)
- tbx16 (T-box transcription factor 16)
- tbxta (T-box transcription factor Ta)
- tdgf1 (teratocarcinoma-derived growth factor 1)
- tjp3 (tight junction protein 3)
- tmprss4a (transmembrane serine protease 4a)
- tnpo2a (transportin 2a)
- ttk (ttk protein kinase)
- uhrf1 (ubiquitin-like with PHD and ring finger domains 1)
- vgll4l (vestigial like 4 like)
- vox (ventral homeobox)
- vrtn (vertebrae development associated)
- wls (Wnt ligand secretion mediator)
- wnt5b (wingless-type MMTV integration site family, member 5b)
- yap1 (Yes1 associated transcriptional regulator)
- ybx1 (Y box binding protein 1)

Gene set: establishment of planar polarity
